Organism: Danio rerio
Source: Gene Ontology annotations
Aspect: cellular component
Evidence codes: ISS sequence or structural similarity

Genes annotated directly (2):
- adprs (ADP-ribosylserine hydrolase): located in, ISS
- hpf1 (histone PARylation factor 1): located in, ISS

Genes annotated directly: is active in, ISS (5):
- ddb2
- firrm (fignl1 interacting regulator of recombination and mitosis)
- mms22l (MMS22-like, DNA repair protein)
- parp1 (poly (ADP-ribose) polymerase 1)
- uvssa (UV-stimulated scaffold protein A)

Further genes annotated to more specific terms (26):
- samhd1a (SAM domain and HD domain 1a)
- sirt7 (sirtuin 7)
- shld2 (shieldin complex subunit 2)
- rnf168 (ring finger protein 168)
- vcp (valosin containing protein)
- mre11a (MRE11 homolog A, double strand break repair nuclease)
- pnkp (polynucleotide kinase 3'-phosphatase)
- rnf169 (ring finger protein 169)
- tonsl (tonsoku-like, DNA repair protein)
- actr2b (actin related protein 2b)
- chd1l (chromodomain helicase DNA binding protein 1 like)
- nbn (nibrin)
- cgasa (cyclic GMP-AMP synthase a)
- uimc1 (ubiquitin interaction motif containing 1)
- tp53bp1 (tumor protein p53 binding protein, 1)
- smarcad1b (SNF2 related chromatin remodeling ATPase with DExD box 1b)
- aplf (aprataxin and PNKP like factor)
- ufl1 (UFM1-specific ligase 1)
- actr2a (actin related protein 2a)
- si:dkey-119f1.1 (si:dkey-119f1.1)
- polh (polymerase (DNA directed), eta)
- smarcad1a (SNF2 related chromatin remodeling ATPase with DExD box 1a)
- rad17 (RAD17 checkpoint clamp loader component)
- mdc1
- rnf8 (ring finger protein 8, E3 ubiquitin protein ligase)
- nhej1 (nonhomologous end-joining factor 1)

GO term: site of DNA damage
A region of a chromosome at which DNA damage has occurred. DNA damage signaling and repair proteins accumulate at the lesion to respond to the damage and repair the DNA to form a continuous DNA helix.
Identifier: GO:0090734
Parent terms: is a cellular anatomical structure; part of chromosome
Child terms with annotated genes: site of double-strand break (26)
